Organism: Mus musculus
Source: Alliance of Genome Resources disease annotations
Evidence codes: IEA electronic annotation; TAS traceable author statement

Associated genes (2):
- Prlr (prolactin receptor): implicated, TAS (Prlr<tm1Cnp>) PMID:16166330
- Ret (ret proto-oncogene): implicated via orthology, IEA based on RET (Hsa), Ret (Dme)

Shown not to apply (1):
- Ret : not implicated, TAS (Ret<tm2.1Cos>) PMID:10675330

Disease: familial medullary thyroid carcinoma
A thyroid gland medullary carcinoma that has material basis in a mutation in the RET gene on chromosome 10. Familial MTC can also be caused by mutations in the NTRK1 gene located on 1q21-q22.
Identifier: DOID:0050547
Synonyms: familial medullary thyroid cancer; FMTC; MEN2A and FMTC; MTC; MTC1
Parent terms: is a multiple endocrine neoplasia type 2A; is a autosomal dominant disease; is a medullary thyroid carcinoma
